Osteochondroma
Homo sapiens, Enrichr library Rare Diseases GeneRIF Gene Lists

Set type: genes associated with a disease
Resource: https://www.ncbi.nlm.nih.gov/gene/about-generif

Genes (48):
- ACTA2 (actin alpha 2, smooth muscle)
- ALX4 (ALX homeobox 4)
- CASP8 (caspase 8)
- CD276 (CD276 molecule)
- CD34 (CD34 molecule)
- CDH11 (cadherin 11)
- CDK4 (cyclin dependent kinase 4)
- COL10A1 (collagen type X alpha 1 chain)
- COL18A1 (collagen type XVIII alpha 1 chain)
- COL2A1 (collagen type II alpha 1 chain)
- CTNNB1 (catenin beta 1)
- CTNNBIP1 (catenin beta interacting protein 1)
- EXT1 (exostosin glycosyltransferase 1)
- EXT2 (exostosin glycosyltransferase 2)
- EXTL3 (exostosin like glycosyltransferase 3)
- FGF2 (fibroblast growth factor 2)
- FGFR3 (fibroblast growth factor receptor 3)
- FRAT1 (FRAT regulator of Wnt signaling pathway 1)
- IGF2BP3 (insulin like growth factor 2 mRNA binding protein 3)
- IRS4 (insulin receptor substrate 4)
- ITGA6 (integrin subunit alpha 6)
- KISS1 (KiSS-1 metastasis suppressor)
- LEMD3 (LEM domain containing 3)
- LIF (LIF interleukin 6 family cytokine)
- LIFR (LIF receptor subunit alpha)
- LTF (lactotransferrin)
- MATN3 (matrilin 3)
- MDM2 (MDM2 proto-oncogene)
- MIR145 (microRNA 145)
- MIR206 (microRNA 206)
- NES (nestin)
- NPRL2 (NPR2 like, GATOR1 complex subunit)
- PHF21A (PHD finger protein 21A)
- POSTN (periostin)
- PTH1R (parathyroid hormone 1 receptor)
- PTK2 (protein tyrosine kinase 2)
- PTPN11 (protein tyrosine phosphatase non-receptor type 11)
- ROR2 (ROR family WNT receptor 2)
- SOST (sclerostin)
- SOX4 (SRY-box transcription factor 4)
- SPON1 (spondin 1)
- SRC (SRC proto-oncogene, non-receptor tyrosine kinase)
- TCF7L2 (transcription factor 7 like 2)
- THY1 (Thy-1 cell surface antigen)
- TNFSF10 (TNF superfamily member 10)
- TP53 (tumor protein p53)
- VTN (vitronectin)
- WNT5A (Wnt family member 5A)
